Organism: Gallus gallus
Source: Gene Ontology annotations
Aspect: cellular component
Evidence codes: IEA electronic annotation

Genes annotated directly: located in, IEA (5):
- ANXA4 (annexin A4)
- SLC30A2 (solute carrier family 30 member 2)
- TMED10 (transmembrane p24 trafficking protein 10)
- A0A8V0Y4I2
- PNLIPRP1 (pancreatic lipase related protein 1)

GO term: zymogen granule membrane
The lipid bilayer surrounding a zymogen granule.
Identifier: GO:0042589
Parent terms: is a secretory granule membrane; part of zymogen granule
